Organism: Homo sapiens
Source: Harmonizome dataset GWASdb SNP-Phenotype Associations
Set type: phenotype
Association: gene-phenotype associations by manual GWAS curation
Measurement: genetic association by data aggregation from genome-wide association and other genetic association studies

Genes (18):
AK4 ZC3H3 YEATS4 ARHGEF28 EFEMP1 PLXNA4 FAM228A CHRM3 DLC1 PCMTD1 PAPPA2 SMIM23 DNAI3 FGF14 MGLL FBXO15 RSAD2 NAALADL2

Set: deep venous thrombosis
Formation of a blot clot in a deep vein. The clot often blocks blood flow, causing swelling and pain. The deep veins of the leg are most often affected. (Human Phenotype Ontology, HP_0002625)
Link: http://jjwanglab.org/gwasdb/gwasdb2/gwasdb2/go_trait/HP:0002625
